Organism: Homo sapiens
Source: ChEA3 tissue library, other lower GI
Content: genes co-expressed with the factor in samples of this tissue

Co-expressed genes (300):
RP11-393M18.5, OR6V1, AC117947.1, RP11-263K19.8, RP4-620F22.3, RP11-972K6.1, OR13G1, OR1C1, RP11-1212A22.7, KRTAP5-7, HMGB3P5, SPMAP1, RP11-407N8.4, CTC-505O3.1, RP11-430C1.2, RP11-167N4.5, RP11-84O12.2, RP11-1166P10.6, KRT17P8, RP11-53I6.1, RP11-101E5.7, KRT18P64, HMGB1P44, OPN4, RP11-77I22.4,
PTTG2, OLFM5P, TRPC6P1, RP11-15E18.5, CH17-184J24.1, RPL12P21, RP11-4M23.7, GAS2L2, RP11-1148O4.1, TAS1R1, FCN2, CCKBR, RP11-57C19.6, BOC, BEND7P1, C10orf53, LLNLF-173C4.2, MTCL1, GPC5, AC105342.1, RP11-543B16.2, BNIP3P23, HES6, RAC1P1, POFUT2,
MTSS2, DYNLT4, HSPE1P2, PIP4K2A, RP11-212F11.1, NPTXR, SYS1-DBNDD2, TCF3P1, NGB, CABIN1, AC005077.14, AC156455.2, RAI1, FAM131C, TIMD4, SSTR3, SUPT6H, CTC-281F24.3, DKK3, SREBF2, TRIM8, LOXL2, AC004951.5, RP11-120B7.1, NCOR2,
HSPB1P2, EPB41L1, AFAP1, NDST1, RPL9P7, RP11-298C3.2, PRELP, C22orf15, LAMP1, FAM43A, ANKMY1, KCNH4, TTYH3, MYH9, PIP5K1C, TRBV12-4, ELOCP31, SKI, PRELID1P4, RP11-100G15.7, CASKIN1, ARHGAP23, CCND1, FGFR1, RPSAP52,
GJA3, MEGF8, ANKRD52, MEIS3P2, KRTAP1-5, TIMP2, EIF3LP2, KLHL38, THBS2, DDTL, SEC16A, PKNOX2, FAM170A, FILIP1L, GDF1, RPL23AP45, AC005014.5, VCL, ACTN1, IRX2-DT, VAT1L, TCAF1P1, CREBBP, EPHB3, CHD3,
SPMAP2, SH3PXD2A, AC004231.7, MARCHF4, PXDN, HLA-U, TRBV26OR9-2, POPDC2, RP11-460E7.8, MXRA5, KHSRP, ABL1, TNRC18, PDE10A, ZFAND3, DVL3, OR7E96P, TP53I11, EXT1, LOX, REEP2, TBC1D20, BCL9L, NYAP1, LAMA1,
RAB11FIP5, MAP4, HCN2, CENPUP2, ADGRA2, FBXL7, ETV5, CAVIN1, SLC6A9, CTC-756D1.1, VAX2, SLC41A3, CELSR3, CTD-3088G3.4, ATN1, NPM1P30, L1CAM, IRX2, RAVER1, PRRC2A, RPS26P15, MMP14, TM9SF4, CACNA1H, MYH10,
PACS1, GLI2, PLPPR3, KRT34, AGRN, SLC16A2, DIRC1, CYFIP2, UNC5B, KCNMA1, TUBB8P8, CDKN1A, CALD1, HCFC1, ARVCF, PLXNB2, HS3ST3A1, MEF2D, SCRT1, BDKRB2, SPMAP2L, CLIP2, CYP2F2P, KRTAP20-2, SEPTIN10P1,
ITM2C, OPN1MW, FMN2, MFAP4, MLLT1, PTGFRN, AP000593.5, FAM222A, PCDHGA11, ACTBL2, CIC, TSPYL1, FADS2, OR2S1P, DAG1, RP11-206P5.2, DPY19L2P5, GORASP2, LRP1, USP22, RPSAP13, NETO1, ATXN2L, GJD3, ULBP2,
PCDHGA12, POM121C, LOXL4, RPLP1P13, ZNF777, C1orf198, EHD3, DENND2B, SLC35B2, RAB3B, NCS1, ADM2, STK32B, CD276, ZBTB4, DAP, ARHGEF40, IL20, RND3, COL5A1, SF3A1, PCDHGB4, CRTC3, PLXNA1, PCDHGB7,
AHRR, SEPTIN9, SPRED2, MGAT5, RNPS1P1, TRAM2, PRKCA, STC2, AC004057.1, UBAP2L, KY, ABCA2, PIK3R2, RBM15B, MTX1LP, FOXD2, FHL2, ADAM19, MMP2, RP11-1348G14.6, ADGRB2, CRTAP, SCD, RP1-138B7.6, UNC13A,
PROC, KRT18P22, LDB1, RP5-878I13.2, MRC2, MAPRE3, AC012065.5, OR1F2P, TPP1, ZC3H7B, JADE2, GNA12, CITED2, MBOAT7, CLPTM1, RP11-137N23.1, GALNS, F2R, PPRC1, SYNC, TGFB1, KRT37, MICAL3, KRTAP4-8, MIDN

Transcription factor: FOXE3 (forkhead box E3)
